Metallothioneins bind metals
Homo sapiens, Harmonizome dataset Reactome Pathways 2024

Link: https://reactome.org/PathwayBrowser/#/R-HSA-5661231
Set type: pathway
Association: protein-pathway associations from curated pathways
Measurement: association by literature curation

Genes (11):
MT1A, MT1B, MT1E, MT1F, MT1G, MT1H, MT1M, MT1X, MT2A, MT3, MT4
